Organism: Homo sapiens
Source: Enrichr library Rummagene signatures
Set type: gene sets mined from supplementary tables of open-access papers
Resource: https://rummagene.com/

Labelled down (140):
- ACADSB (acyl-CoA dehydrogenase short/branched chain)
- ADGRL2 (adhesion G protein-coupled receptor L2)
- ALPG (alkaline phosphatase, germ cell)
- ALPI (alkaline phosphatase, intestinal)
- ALPP (alkaline phosphatase, placental)
- ALX1 (ALX homeobox 1)
- AMOT (angiomotin)
- ANK3 (ankyrin 3)
- ANXA6 (annexin A6)
- AOC1 (amine oxidase copper containing 1)
- ATOH8 (atonal bHLH transcription factor 8)
- AXIN2 (axin 2)
- B4GALNT1 (beta-1,4-N-acetyl-galactosaminyltransferase 1)
- BDKRB2 (bradykinin receptor B2)
- C1QL4 (complement C1q like 4)
- CABP7 (calcium binding protein 7)
- CACNB2 (calcium voltage-gated channel auxiliary subunit beta 2)
- CALY (calcyon neuron specific vesicular protein)
- CCL2 (C-C motif chemokine ligand 2)
- CCL21 (C-C motif chemokine ligand 21)
- CDH5 (cadherin 5)
- CDKN2C (cyclin dependent kinase inhibitor 2C)
- CGN (cingulin)
- CHRM1 (cholinergic receptor muscarinic 1)
- CHRND (cholinergic receptor nicotinic delta subunit)
- CHST13 (carbohydrate sulfotransferase 13)
- CLCNKA (chloride voltage-gated channel Ka)
- CLCNKB (chloride voltage-gated channel Kb)
- COL14A1 (collagen type XIV alpha 1 chain)
- COL1A1 (collagen type I alpha 1 chain)
- COL3A1 (collagen type III alpha 1 chain)
- COL9A3 (collagen type IX alpha 3 chain)
- COXFA4L2 (cytochrome c oxidase hypoxia associated subunit FA4L2)
- CPA3 (carboxypeptidase A3)
- DBNDD1 (dysbindin domain containing 1)
- DEFB1 (defensin beta 1)
- DES (desmin)
- ELOVL2 (ELOVL fatty acid elongase 2)
- ENO3 (enolase 3)
- ENTPD2 (ectonucleoside triphosphate diphosphohydrolase 2)
- ETNK2 (ethanolamine kinase 2)
- ETNPPL (ethanolamine-phosphate phospho-lyase)
- FAM110D (family with sequence similarity 110 member D)
- FAM124A (family with sequence similarity 124 member A)
- FGF13 (fibroblast growth factor 13)
- FGFR2 (fibroblast growth factor receptor 2)
- FN3K (fructosamine 3 kinase)
- GIPC3 (GIPC PDZ domain containing family member 3)
- GPLD1 (glycosylphosphatidylinositol specific phospholipase D1)
- GPT (glutamic--pyruvic transaminase)
- HAPLN3 (hyaluronan and proteoglycan link protein 3)
- HBA1 (hemoglobin subunit alpha 1)
- HBA2 (hemoglobin subunit alpha 2)
- HOXA5 (homeobox A5)
- HSPA2 (heat shock protein family A (Hsp70) member 2)
- ID3 (inhibitor of DNA binding 3)
- INMT (indolethylamine N-methyltransferase)
- INPP5J (inositol polyphosphate-5-phosphatase J)
- IQGAP2 (IQ motif containing GTPase activating protein 2)
- ISLR (immunoglobulin superfamily containing leucine rich repeat)
- ITGA2B (integrin subunit alpha 2b)
- KCNQ1 (potassium voltage-gated channel subfamily Q member 1)
- KHK (ketohexokinase)
- KREMEN1 (kringle containing transmembrane protein 1)
- KRT15 (keratin 15)
- LARGE2 (LARGE xylosyl- and glucuronyltransferase 2)
- LMO1 (LIM domain only 1)
- LOXL1 (lysyl oxidase like 1)
- LRG1 (leucine rich alpha-2-glycoprotein 1)
- LRRC3 (leucine rich repeat containing 3)
- LRRC45 (leucine rich repeat containing 45)
- LUZP2 (leucine zipper protein 2)
- MAFA (MAF bZIP transcription factor A)
- MDK (midkine)
- MEOX1 (mesenchyme homeobox 1)
- MMP11 (matrix metallopeptidase 11)
- MYBPC2 (myosin binding protein C2)
- MYH10 (myosin heavy chain 10)
- MYLK3 (myosin light chain kinase 3)
- MYO7A (myosin VIIA)
- NCCRP1 (NCCRP1, F-box associated domain containing)
- NES (nestin)
- NFATC4 (nuclear factor of activated T cells 4)
- NKD1 (NKD inhibitor of Wnt signaling pathway 1)
- NOTUM (notum, palmitoleoyl-protein carboxylesterase)
- NREP (neuronal regeneration related protein)
- NYNRIN (NYN domain and retroviral integrase containing)
- OLFM2 (olfactomedin 2)
- OLFML1 (olfactomedin like 1)
- OPN1SW (opsin 1, short wave sensitive)
- OTOG (otogelin)
- P2RY6 (pyrimidinergic receptor P2Y6)
- PALM (paralemmin)
- PASK (PAS domain containing serine/threonine kinase)
- PIK3CD (phosphatidylinositol-4,5-bisphosphate 3-kinase catalytic subunit delta)
- PKDCC (protein kinase domain containing, cytoplasmic)
- PRG4 (proteoglycan 4)
- PSAPL1 (prosaposin like 1)
- PXYLP1 (2-phosphoxylose phosphatase 1)
- PYGM (glycogen phosphorylase, muscle associated)
- RCAN3 (regulator of calcineurin 3)
- RGS9 (regulator of G protein signaling 9)
- RGS9BP (regulator of G protein signaling 9 binding protein)
- RNF150 (ring finger protein 150)
- RPRM (reprimo, TP53 dependent G2 arrest mediator homolog)
- S1PR3 (sphingosine-1-phosphate receptor 3)
- S1PR5 (sphingosine-1-phosphate receptor 5)
- SAMD11 (sterile alpha motif domain containing 11)
- SCN1B (sodium voltage-gated channel beta subunit 1)
- SELENOP (selenoprotein P)
- SEMA3G (semaphorin 3G)
- SEMA6B (semaphorin 6B)
- SH3BP1 (SH3 domain binding protein 1)
- SHF (Src homology 2 domain containing F)
- SLC1A2 (solute carrier family 1 member 2)
- SLC25A35 (solute carrier family 25 member 35)
- SLC29A4 (solute carrier family 29 member 4)
- SLC2A4 (solute carrier family 2 member 4)
- SLC4A3 (solute carrier family 4 member 3)
- SLC5A5 (solute carrier family 5 member 5)
- SLC6A12 (solute carrier family 6 member 12)
- SPSB4 (splA/ryanodine receptor domain and SOCS box containing 4)
- SPTB (spectrin beta, erythrocytic)
- SRGAP3 (SLIT-ROBO Rho GTPase activating protein 3)
- STAC2 (SH3 and cysteine rich domain 2)
- SV2B (synaptic vesicle glycoprotein 2B)
- TBXA2R (thromboxane A2 receptor)
- TCTN2 (tectonic family member 2)
- TJP3 (tight junction protein 3)
- TNFRSF18 (TNF receptor superfamily member 18)
- TNFSF10 (TNF superfamily member 10)
- TNNT2 (troponin T2, cardiac type)
- TOGARAM2 (TOG array regulator of axonemal microtubules 2)
- TSHZ2 (teashirt zinc finger homeobox 2)
- TTYH2 (tweety family member 2)
- TUBB4A (tubulin beta 4A class IVa)
- USH1C (USH1 protein network component harmonin)
- VASH2 (vasohibin 2)
- ZCCHC24 (zinc finger CCHC-type containing 24)
- ZG16 (zymogen granule protein 16)

Gene list: PMC10142227-12967 2023 4126 MOESM4 ESM.xlsx-Log 2 Down-gene Id
Study: PMC10142227
